Organism: Homo sapiens
Source: ChEA3, GTEx co-expression library
Content: the 300 genes whose expression follows the factor's most closely across GTEx samples

Co-expressed genes (300):
ZNF350, HOXB13, TPM3P9, KLK4, SLC45A3, NKX3-1, ZNF761, TRPM8, KLK2, KLKP1, PCAT4, ANO7, CHRNA2, LINC01926, ZNF813, PRIM2, ZNF615, ACP3, HOXA11-AS, PAK1IP1, SPDEF, CREB3L4, SLC30A4, LINC02297, POTEG,
ZNF180, PRAC2, PRAC1, ZNF701, KLK3, TIRAP, RDH11, POTEM, DMXL1, ZNF816, ZNF564, BCDIN3D, ZNF649, AMD1, ZNF799, PIGBOS1, MTFMT, ZSCAN16, ZNF155, STEAP2, INTS12, LINC01297, NME6, ABCC4, ASB7,
ZNF174, ZNF674, NCAPD3, ELK4, POTEH, LMAN1L, ZNF45, DUXAP8, CDC73, ZNF79, AP1B1P1, ZNF230, CEP89, YIPF1, CPLX3, LYSET, ZNF557, RNF185, FAAP24, LSAMP-AS1, ZSWIM3, ZNF845, LINC00161, ASB16-AS1, SWSAP1,
ZNF282, KIN, FBXO38, USP10, MED18, EXO5, ZNF443, OR51E2, ALKBH1, ZNF354A, METTL18, RAMAC, ZNF611, FADD, ZNF691, NAA60, CWC22, FOXA1, CTDSP1, ZC3H10, GTF2H2C, METTL25, COMMD5, SLC7A6OS, ZNF827,
SOCS2-AS1, CDPF1, RAB27A, ADPRM, NEFH, VMA12, PPP1R3D, HMGN4, SERPINE3, SCYL3, ARLNC1, FAM111A-DT, CDC26, TRIM68, FASTKD3, TTI2, ISY1, NMI, TRIM21, ZNF319, THAP1, ZNF490, CENPBD1P, ZNF619, BLOC1S4,
CCDC71, CPNE4, BLOC1S5, PIGB, ERCC6L2-AS1, C7orf25, C19orf48P, C14orf93, NKAP, TEFM, RNASEL, TRIM34, ATP6V0E1, ERGIC1, THOC5, RLN1, CLP1, TAF8, CNIH4, C6orf47, PGGT1B, ZNF480, IRF2, CHTF8, FLOT2,
AGTRAP, ZNF222, KBTBD4, ZNF14, B9D2, CRNKL1, TYW2, CCDC174, CANT1, TTN-AS1, CARD8-AS1, DCLRE1C, ZNF669, KLLN, MON1B, ZNF780A, ZNF765, ZNF225, CDC123, ZNF529-AS1, SDHAF2, TTC6, AP3M1, ZNF763, ZBTB3,
ZNF227, CCDC125, CAP1, TOR1A, TMPRSS2, PRDM8, SLFN12, ZNF747, RAB1B, LITATS1, MED31, HPS6, ZNF597, MR1, CENPN, SNAP23, LIPT1, VIM-AS1, NUBP1, FPGT, ZNF322, ASTE1, PIK3CD-AS1, SDF2, TYW5,
ZNF235, LSM6, SCNM1, SNX11, ALOX12-AS1, C8orf76, VIPAS39, GLMP, ZNF468, MED17, ZMAT5, TTC9C, CCZ1B, NSUN3, CARS2, MED20, CYP1B1-AS1, TRNT1, BNIP2, RPLP0P2, NLRC4, ZSCAN32, DDX59, ZNF438, CEACAM22P,
ZNF408, ZNF417, TMEM60, PRPF18, ZNF526, METTL4, DBR1, TMEM186, SUPT4H1, KDM4B, LLPH, MTERF1, NOL7, ZSWIM1, FRG1, PMEPA1, ZNF148, ZNF614, ZNF93, XRN2, GATA2, MFAP1, TRIP4, ST3GAL2, C8orf82,
SORD, TMCO4, FBXL12, GLIPR2, LSM1, MALT1, CYREN, ZNF773, POTEJ, MYCBP, MRPL53, SZRD1, MED30, TTF1, MOB3A, HAPSTR1, INTS5, ZNF552, PPM1M, LRP10, KCTD18, ZKSCAN7, C1D, OMA1, CTBS,
ZSCAN21, ZNF852, CYP4F30P, INTS15, SLC30A6, ZFX, VRK2, MED11, AP5B1, PABIR1, ZBTB11-AS1, MSRB1, GCNT2, KTI12, TLR8, TIPE2, ZNF341-AS1, C15orf40, P2RY13, WDCP, SLC22A4, C14orf119, LCMT2, ZNF71, MAPK14

Transcription factor: ZNF613 (zinc finger protein 613)
